Organism: Homo sapiens
Source: Harmonizome dataset DISEASES Text-mining Gene-Disease Association Evidence Scores
Set type: disease
Association: gene-disease associations from automated text-mining of biomedical literature
Measurement: association by text-mining

Genes (51):
SSH1, WSCD2, SART3, MVK, ASCL4, ARPC3, PRDM4, PWP1, SLC17A9, ITGB3BP, IVL, GNG12, EMILIN2, CMKLR1, MYOM1, FLG, CRY1, CHST11, TP53, NEGR1, IKBKG, KRT16, USB1, LPIN2, S100A7,
LORICRIN, IL12RB2, BLMH, CASP14, MCM5, KRT6A, KLK5, TXNRD1, KRT17, DEFB4A, RECQL4, PIN1, DDX19B, TCHH, TGM1, PCNA, FECH, ATP2C1, GADD45A, RPE65, S100A8, SPARC, WRN, GJB2, KRT14,
CAMP

Gene set: porokeratosis
Xref MGI. (Human Disease Ontology, DOID_3805)
